# Chylomicron retention disease

Organism: Homo sapiens
Source: DisGeNET, all sources
Class: Disease or Syndrome

Score 0.3 or more (1):
- SAR1B (secretion associated Ras related GTPase 1B)

Score 0.1 to 0.3 (1):
PITPNA

Score below 0.1, mostly text-mined (8):
MTTP APOB IQGAP1 SAR1A APOA1 GBE1 MT1B TMPRSS15

UMLS: C0795956
